Organism: Homo sapiens
Source: miEAA, GO Annotations indirect mature

microRNAs (1099):
hsa-miR-134-3p hsa-miR-196a-5p hsa-miR-548ar-3p hsa-miR-6843-3p hsa-miR-520a-3p hsa-miR-892c-3p hsa-miR-4297 hsa-miR-1185-2-3p hsa-miR-26b-3p hsa-miR-520h hsa-miR-8084 hsa-miR-7153-3p hsa-miR-4433a-3p hsa-miR-3166 hsa-miR-4801 hsa-miR-302d-3p hsa-miR-8055 hsa-miR-106b-3p hsa-miR-302e hsa-miR-4477a hsa-miR-604 hsa-miR-4700-3p hsa-miR-3145-5p hsa-miR-4638-5p hsa-miR-92a-3p
hsa-miR-4716-3p hsa-miR-3686 hsa-miR-3671 hsa-miR-378a-5p hsa-miR-345-3p hsa-miR-4526 hsa-miR-6751-5p hsa-miR-340-5p hsa-miR-181c-5p hsa-miR-4682 hsa-miR-502-5p hsa-miR-6778-3p hsa-miR-372-3p hsa-miR-4725-3p hsa-miR-4277 hsa-miR-1470 hsa-miR-4669 hsa-miR-584-5p hsa-miR-195-5p hsa-miR-1207-3p hsa-miR-4668-5p hsa-miR-874-3p hsa-miR-7112-3p hsa-miR-3622a-3p hsa-miR-6796-3p
hsa-miR-376a-3p hsa-miR-4319 hsa-miR-6734-3p hsa-miR-4653-3p hsa-miR-548f-5p hsa-let-7f-2-3p hsa-miR-4446-3p hsa-miR-1298-5p hsa-miR-1304-3p hsa-miR-548g-3p hsa-miR-636 hsa-miR-297 hsa-miR-106a-3p hsa-miR-320a-3p hsa-let-7a-2-3p hsa-miR-409-3p hsa-miR-1225-3p hsa-miR-4763-5p hsa-miR-6862-3p hsa-miR-4661-3p hsa-miR-3065-3p hsa-miR-302f hsa-miR-497-5p hsa-miR-4635 hsa-miR-23a-5p
hsa-miR-6505-5p hsa-miR-4790-5p hsa-miR-6833-5p hsa-miR-5691 hsa-miR-302b-5p hsa-miR-1305 hsa-miR-4294 hsa-miR-6745 hsa-miR-4755-3p hsa-miR-3121-3p hsa-miR-1306-5p hsa-miR-1-3p hsa-miR-93-3p hsa-miR-519e-5p hsa-miR-520d-5p hsa-miR-5696 hsa-miR-889-3p hsa-miR-1200 hsa-miR-5009-3p hsa-miR-6878-5p hsa-miR-3198 hsa-miR-588 hsa-miR-4275 hsa-miR-383-3p hsa-miR-6083
hsa-miR-149-3p hsa-miR-4794 hsa-miR-670-5p hsa-miR-204-3p hsa-miR-518c-5p hsa-miR-7850-5p hsa-miR-222-3p hsa-miR-133a-3p hsa-miR-30b-3p hsa-miR-514a-5p hsa-miR-542-3p hsa-miR-320b hsa-miR-6747-3p hsa-miR-17-3p hsa-miR-1252-5p hsa-miR-3689f hsa-miR-6500-3p hsa-miR-4781-3p hsa-miR-3942-3p hsa-miR-637 hsa-miR-302c-3p hsa-miR-369-3p hsa-miR-3612 hsa-miR-4715-3p hsa-miR-5000-3p
hsa-miR-6788-3p hsa-miR-6806-3p hsa-miR-191-5p hsa-miR-6773-3p hsa-miR-548e-3p hsa-miR-3614-5p hsa-miR-15b-5p hsa-miR-518d-5p hsa-miR-6499-5p hsa-miR-203a-5p hsa-miR-4273 hsa-miR-4656 hsa-miR-6882-5p hsa-miR-1911-3p hsa-miR-4659a-3p hsa-miR-183-5p hsa-miR-550a-5p hsa-miR-484 hsa-miR-584-3p hsa-miR-4314 hsa-miR-126-3p hsa-miR-548am-3p hsa-miR-3658 hsa-miR-653-5p hsa-miR-122b-3p
hsa-miR-6874-5p hsa-miR-6785-5p hsa-miR-3926 hsa-miR-3660 hsa-miR-30b-5p hsa-miR-571 hsa-miR-1256 hsa-miR-3929 hsa-miR-519b-5p hsa-miR-3192-5p hsa-miR-1270 hsa-miR-212-5p hsa-miR-624-3p hsa-miR-6811-3p hsa-miR-493-3p hsa-miR-488-3p hsa-miR-4798-5p hsa-miR-6895-3p hsa-miR-5196-3p hsa-miR-651-5p hsa-miR-127-5p hsa-miR-221-3p hsa-miR-4324 hsa-miR-490-3p hsa-miR-126-5p
hsa-miR-6840-3p hsa-miR-1206 hsa-let-7i-5p hsa-miR-450b-5p hsa-miR-6831-5p hsa-miR-650 hsa-miR-4465 hsa-miR-513a-3p hsa-miR-6838-5p hsa-miR-3613-5p hsa-miR-4271 hsa-miR-197-3p hsa-miR-625-5p hsa-miR-6792-3p hsa-let-7b-5p hsa-miR-539-5p hsa-miR-3670 hsa-miR-5590-3p hsa-miR-7976 hsa-miR-1271-3p hsa-miR-877-3p hsa-miR-145-3p hsa-miR-644a hsa-miR-6799-3p hsa-miR-5683
hsa-miR-3942-5p hsa-miR-132-3p hsa-miR-4436b-3p hsa-miR-200c-3p hsa-miR-3910 hsa-miR-363-3p hsa-miR-6771-3p hsa-miR-7161-5p hsa-miR-4698 hsa-miR-6766-5p hsa-miR-6835-5p hsa-miR-6740-3p hsa-miR-21-5p hsa-miR-4804-3p hsa-miR-3202 hsa-miR-4703-5p hsa-miR-6807-5p hsa-miR-6805-5p hsa-miR-374c-3p hsa-miR-6511a-5p hsa-miR-8087 hsa-miR-1468-3p hsa-miR-630 hsa-miR-145-5p hsa-miR-5193
hsa-miR-4701-3p hsa-miR-4699-3p hsa-miR-2278 hsa-miR-6741-5p hsa-miR-3140-5p hsa-miR-518a-5p hsa-miR-4516 hsa-miR-6828-5p hsa-miR-3663-5p hsa-miR-31-5p hsa-miR-664b-3p hsa-miR-3689a-5p hsa-miR-19a-5p hsa-miR-3666 hsa-miR-4732-3p hsa-miR-129-5p hsa-miR-5694 hsa-miR-6778-5p hsa-miR-1827 hsa-miR-4725-5p hsa-miR-656-3p hsa-miR-6515-3p hsa-miR-124-3p hsa-miR-3667-5p hsa-miR-6818-3p
hsa-miR-6086 hsa-miR-6516-3p hsa-miR-7153-5p hsa-miR-144-5p hsa-miR-620 hsa-miR-205-5p hsa-miR-582-5p hsa-miR-324-5p hsa-miR-616-5p hsa-miR-6833-3p hsa-miR-1277-5p hsa-miR-27a-3p hsa-miR-224-5p hsa-miR-363-5p hsa-miR-4713-3p hsa-miR-561-3p hsa-miR-1910-5p hsa-miR-3116 hsa-miR-99b-3p hsa-miR-301b-5p hsa-miR-596 hsa-miR-519d-3p hsa-miR-4720-3p hsa-miR-4761-3p hsa-miR-2681-5p
hsa-miR-4676-5p hsa-miR-451b hsa-miR-675-3p hsa-miR-6501-3p hsa-miR-4443 hsa-miR-6874-3p hsa-miR-6730-3p hsa-miR-4447 hsa-miR-548x-3p hsa-miR-1-5p hsa-miR-1229-3p hsa-miR-592 hsa-miR-4284 hsa-miR-4714-5p hsa-miR-3152-3p hsa-miR-137-3p hsa-miR-6878-3p hsa-miR-3925-3p hsa-miR-6867-5p hsa-miR-6758-5p hsa-miR-2467-3p hsa-miR-223-3p hsa-miR-4775 hsa-miR-4742-5p hsa-miR-219a-2-3p
hsa-miR-4252 hsa-miR-5089-5p hsa-miR-139-3p hsa-let-7f-1-3p hsa-miR-16-1-3p hsa-miR-4434 hsa-miR-6801-3p hsa-miR-5581-5p hsa-miR-942-5p hsa-miR-4653-5p hsa-miR-548e-5p hsa-miR-5011-5p hsa-miR-516b-5p hsa-miR-616-3p hsa-miR-495-3p hsa-miR-4705 hsa-miR-6742-3p hsa-miR-541-5p hsa-miR-4658 hsa-miR-6765-5p hsa-miR-6769a-5p hsa-miR-4638-3p hsa-miR-765 hsa-miR-579-3p hsa-miR-6511b-5p
hsa-miR-526b-5p hsa-miR-489-3p hsa-miR-6080 hsa-miR-29b-3p hsa-miR-8060 hsa-miR-372-5p hsa-miR-4766-5p hsa-miR-25-3p hsa-miR-6746-5p hsa-miR-4695-5p hsa-miR-940 hsa-miR-3690 hsa-miR-4772-3p hsa-miR-3140-3p hsa-miR-216b-5p hsa-miR-4676-3p hsa-miR-190a-5p hsa-miR-3161 hsa-miR-130b-3p hsa-miR-4478 hsa-miR-7-5p hsa-miR-335-3p hsa-miR-3689c hsa-miR-6731-5p hsa-miR-6785-3p
hsa-miR-545-5p hsa-miR-1233-5p hsa-miR-6752-5p hsa-miR-6851-5p hsa-miR-130a-3p hsa-miR-590-3p hsa-miR-223-5p hsa-miR-4438 hsa-miR-6790-3p hsa-miR-892b hsa-miR-6783-3p hsa-miR-29b-2-5p hsa-miR-4531 hsa-miR-7157-5p hsa-miR-6803-5p hsa-miR-33a-5p hsa-miR-3714 hsa-miR-15a-5p hsa-miR-142-3p hsa-miR-7111-5p hsa-miR-3667-3p hsa-miR-4310 hsa-miR-3974 hsa-miR-136-5p hsa-miR-26a-5p
hsa-miR-766-3p hsa-miR-3187-3p hsa-miR-4738-3p hsa-miR-500a-5p hsa-miR-1976 hsa-miR-26a-1-3p hsa-miR-3680-3p hsa-miR-548f-3p hsa-miR-1297 hsa-let-7c-3p hsa-miR-5093 hsa-miR-6768-3p hsa-miR-676-5p hsa-miR-802 hsa-miR-181d-5p hsa-miR-4680-5p hsa-miR-5695 hsa-miR-4295 hsa-miR-146b-5p hsa-miR-4762-5p hsa-miR-1271-5p hsa-miR-6073 hsa-miR-148b-5p hsa-miR-106b-5p hsa-miR-95-5p
hsa-miR-191-3p hsa-miR-4278 hsa-miR-320e hsa-miR-3126-3p hsa-miR-5703 hsa-miR-192-5p hsa-miR-195-3p hsa-miR-3177-5p hsa-miR-125a-3p hsa-miR-382-5p hsa-miR-4491 hsa-miR-210-3p hsa-miR-518f-5p hsa-miR-200b-3p hsa-miR-574-5p hsa-miR-6809-3p hsa-miR-375-3p hsa-miR-5688 hsa-miR-593-5p hsa-miR-3143 hsa-miR-140-3p hsa-miR-7158-3p hsa-miR-32-5p hsa-miR-203b-3p hsa-miR-7160-5p
hsa-miR-599 hsa-miR-1236-3p hsa-miR-6790-5p hsa-miR-4269 hsa-miR-128-3p hsa-miR-6891-3p hsa-miR-1260b hsa-miR-106a-5p hsa-miR-4768-3p hsa-miR-29a-3p hsa-miR-5589-5p hsa-miR-3124-3p hsa-miR-3173-5p hsa-miR-487a-3p hsa-miR-3194-5p hsa-miR-4525 hsa-miR-383-5p hsa-miR-148a-5p hsa-miR-3934-5p hsa-miR-4761-5p hsa-miR-214-3p hsa-miR-6894-5p hsa-miR-4796-3p hsa-miR-519c-5p hsa-miR-7844-5p
hsa-miR-519b-3p hsa-miR-3613-3p hsa-miR-4646-5p hsa-miR-3913-3p hsa-miR-4768-5p hsa-miR-7-2-3p hsa-miR-4497 hsa-miR-4731-5p hsa-miR-8063 hsa-miR-520g-5p hsa-miR-6875-3p hsa-miR-155-5p hsa-miR-21-3p hsa-miR-548j-3p hsa-miR-6875-5p hsa-miR-1248 hsa-miR-941 hsa-miR-4325 hsa-miR-661 hsa-miR-1179 hsa-miR-4533 hsa-miR-93-5p hsa-miR-203a-3p hsa-miR-6128 hsa-miR-4522
hsa-miR-1273h-3p hsa-miR-153-3p hsa-miR-4711-5p hsa-miR-4795-5p hsa-miR-6741-3p hsa-miR-3927-3p hsa-miR-190b-5p hsa-miR-4778-3p hsa-miR-582-3p hsa-miR-668-5p hsa-miR-759 hsa-miR-6124 hsa-miR-1296-3p hsa-miR-520f-3p hsa-miR-3689e hsa-miR-4733-3p hsa-miR-498-5p hsa-miR-18a-3p hsa-miR-761 hsa-miR-6499-3p hsa-miR-7977 hsa-miR-6870-5p hsa-miR-4328 hsa-miR-33b-5p hsa-miR-562
hsa-miR-6077 hsa-miR-5698 hsa-miR-548ah-5p hsa-miR-891b hsa-miR-1226-3p hsa-miR-4418 hsa-miR-4640-5p hsa-miR-376b-3p hsa-miR-454-3p hsa-miR-6814-5p hsa-miR-224-3p hsa-miR-4660 hsa-miR-6715a-3p hsa-miR-448 hsa-miR-503-5p hsa-miR-6735-5p hsa-miR-504-5p hsa-miR-122-3p hsa-miR-1913 hsa-miR-30a-3p hsa-miR-371a-5p hsa-miR-7156-5p hsa-miR-6829-3p hsa-miR-142-5p hsa-miR-3677-5p
hsa-miR-6788-5p hsa-miR-548aj-5p hsa-miR-218-5p hsa-miR-4633-3p hsa-miR-4727-3p hsa-miR-373-3p hsa-miR-449c-5p hsa-miR-6868-3p hsa-miR-3174 hsa-miR-5697 hsa-miR-190a-3p hsa-miR-6752-3p hsa-miR-6879-5p hsa-miR-409-5p hsa-miR-34a-5p hsa-miR-4423-5p hsa-miR-4731-3p hsa-miR-4506 hsa-miR-6501-5p hsa-miR-5582-5p hsa-miR-30c-1-3p hsa-miR-100-3p hsa-miR-146a-5p hsa-miR-524-5p hsa-miR-6870-3p
hsa-miR-342-3p hsa-miR-3609 hsa-miR-4729 hsa-miR-6516-5p hsa-miR-4251 hsa-miR-6832-3p hsa-miR-937-5p hsa-miR-302d-5p hsa-miR-4424 hsa-miR-124-5p hsa-miR-6850-5p hsa-miR-2355-5p hsa-miR-3921 hsa-miR-671-5p hsa-miR-4744 hsa-miR-132-5p hsa-miR-593-3p hsa-miR-371b-5p hsa-miR-1233-3p hsa-miR-5692b hsa-miR-8077 hsa-miR-4433b-3p hsa-miR-520c-5p hsa-miR-526b-3p hsa-miR-7106-5p
hsa-miR-4767 hsa-miR-17-5p hsa-miR-6134 hsa-miR-495-5p hsa-miR-27b-3p hsa-miR-339-3p hsa-miR-4485-5p hsa-miR-548s hsa-miR-6893-5p hsa-miR-1227-3p hsa-miR-670-3p hsa-miR-6871-3p hsa-miR-6761-5p hsa-miR-935 hsa-miR-6506-5p hsa-miR-4707-3p hsa-miR-7114-5p hsa-miR-374b-5p hsa-miR-511-3p hsa-miR-335-5p hsa-miR-4649-3p hsa-miR-6856-3p hsa-miR-4530 hsa-miR-133b hsa-miR-20a-5p
hsa-miR-6884-3p hsa-miR-23b-5p hsa-miR-3121-5p hsa-miR-4696 hsa-miR-6769b-5p hsa-let-7a-5p hsa-miR-548m hsa-miR-301b-3p hsa-miR-4454 hsa-miR-6500-5p hsa-miR-4793-5p hsa-miR-6759-3p hsa-miR-485-5p hsa-miR-6079 hsa-miR-509-5p hsa-miR-103a-3p hsa-miR-1288-5p hsa-miR-522-3p hsa-miR-5692c hsa-miR-590-5p hsa-miR-4632-5p hsa-miR-143-5p hsa-miR-499a-3p hsa-miR-193a-3p hsa-miR-34a-3p
hsa-miR-519a-5p hsa-miR-557 hsa-miR-4432 hsa-miR-3664-5p hsa-miR-208a-3p hsa-miR-4257 hsa-miR-1972 hsa-miR-4750-3p hsa-miR-6791-3p hsa-miR-6861-5p hsa-miR-1231 hsa-miR-107 hsa-miR-642a-3p hsa-miR-4657 hsa-miR-1228-3p hsa-miR-615-3p hsa-miR-744-3p hsa-miR-6719-3p hsa-miR-6069 hsa-miR-6744-3p hsa-miR-544b hsa-miR-1289 hsa-miR-873-5p hsa-miR-548aq-3p hsa-miR-567
hsa-miR-429 hsa-miR-4299 hsa-miR-6885-3p hsa-miR-24-3p hsa-miR-4524a-3p hsa-miR-4793-3p hsa-miR-6797-5p hsa-miR-6864-3p hsa-miR-6749-3p hsa-miR-4650-3p hsa-miR-4308 hsa-miR-331-3p hsa-miR-6504-5p hsa-miR-4723-5p hsa-miR-6165 hsa-miR-744-5p hsa-miR-3659 hsa-miR-621 hsa-miR-4680-3p hsa-miR-150-5p hsa-miR-564 hsa-miR-4753-3p hsa-miR-4715-5p hsa-miR-877-5p hsa-miR-6792-5p
hsa-miR-3915 hsa-miR-7108-5p hsa-miR-4726-5p hsa-miR-4719 hsa-miR-6072 hsa-miR-320d hsa-miR-4659b-3p hsa-miR-548a-3p hsa-miR-633 hsa-miR-455-3p hsa-miR-519c-3p hsa-miR-548aj-3p hsa-miR-377-5p hsa-miR-6771-5p hsa-miR-3622b-3p hsa-miR-2116-3p hsa-miR-6732-5p hsa-miR-6504-3p hsa-miR-1275 hsa-miR-4514 hsa-miR-5584-3p hsa-miR-4327 hsa-miR-646 hsa-miR-548u hsa-miR-1224-3p
hsa-miR-5000-5p hsa-miR-1343-3p hsa-miR-130b-5p hsa-miR-585-5p hsa-miR-580-3p hsa-miR-4789-3p hsa-miR-3681-3p hsa-miR-377-3p hsa-miR-153-5p hsa-miR-154-3p hsa-miR-8069 hsa-miR-3149 hsa-miR-873-3p hsa-miR-6795-5p hsa-miR-517-5p hsa-miR-1264 hsa-miR-663b hsa-miR-550a-3-5p hsa-miR-520g-3p hsa-miR-6830-5p hsa-miR-6821-3p hsa-miR-30e-5p hsa-miR-549a-3p hsa-miR-4643 hsa-miR-4733-5p
hsa-miR-4786-3p hsa-miR-506-5p hsa-miR-4309 hsa-miR-876-3p hsa-miR-586 hsa-miR-591 hsa-miR-5186 hsa-miR-3927-5p hsa-miR-5692a hsa-let-7g-5p hsa-miR-9-3p hsa-miR-6810-3p hsa-miR-199a-3p hsa-miR-3126-5p hsa-miR-7162-3p hsa-miR-548az-3p hsa-miR-875-3p hsa-miR-374a-5p hsa-miR-6780a-5p hsa-miR-299-3p hsa-miR-6895-5p hsa-miR-4722-5p hsa-miR-6798-5p hsa-miR-548aw hsa-miR-1185-1-3p
hsa-miR-6813-3p hsa-miR-8085 hsa-miR-3192-3p hsa-miR-764 hsa-miR-6780b-5p hsa-miR-4460 hsa-miR-4713-5p hsa-miR-149-5p hsa-miR-500b-3p hsa-miR-208b-3p hsa-miR-6776-5p hsa-miR-4671-3p hsa-miR-7151-3p hsa-miR-5189-3p hsa-miR-3688-3p hsa-miR-552-3p hsa-miR-3922-5p hsa-miR-4472 hsa-miR-30c-2-3p hsa-miR-520e-3p hsa-miR-92b-3p hsa-miR-4751 hsa-miR-548g-5p hsa-miR-3943 hsa-miR-4282
hsa-miR-4529-5p hsa-miR-6805-3p hsa-miR-5197-3p hsa-miR-1304-5p hsa-miR-3616-3p hsa-miR-3617-3p hsa-miR-6736-3p hsa-miR-3674 hsa-miR-6825-5p hsa-miR-1912-3p hsa-miR-146b-3p hsa-miR-6823-5p hsa-miR-4537 hsa-miR-328-3p hsa-miR-370-3p hsa-miR-4256 hsa-miR-514a-3p hsa-miR-501-5p hsa-miR-526a-5p hsa-miR-4762-3p hsa-miR-544a hsa-miR-3646 hsa-miR-6720-3p hsa-miR-6865-3p hsa-miR-4701-5p
hsa-miR-8070 hsa-miR-7852-3p hsa-miR-1252-3p hsa-miR-510-3p hsa-miR-6515-5p hsa-miR-425-5p hsa-miR-96-5p hsa-miR-455-5p hsa-miR-4673 hsa-miR-125a-5p hsa-miR-19b-3p hsa-miR-4743-5p hsa-miR-33a-3p hsa-miR-148a-3p hsa-let-7b-3p hsa-miR-5682 hsa-miR-6881-5p hsa-miR-486-5p hsa-miR-3620-3p hsa-miR-6507-5p hsa-miR-550b-2-5p hsa-miR-4254 hsa-miR-6852-5p hsa-miR-7110-3p hsa-miR-3691-3p
hsa-miR-1299 hsa-miR-3141 hsa-miR-4509 hsa-miR-552-5p hsa-miR-1307-3p hsa-miR-1249-5p hsa-miR-4779 hsa-miR-548av-3p hsa-miR-548ae-3p hsa-miR-98-5p hsa-miR-135a-5p hsa-miR-23a-3p hsa-miR-519a-3p hsa-miR-4714-3p hsa-miR-4726-3p hsa-miR-3678-3p hsa-miR-298 hsa-miR-134-5p hsa-miR-1246 hsa-let-7g-3p hsa-miR-4430 hsa-miR-525-5p hsa-miR-1247-3p hsa-miR-6837-3p hsa-miR-4279
hsa-miR-6881-3p hsa-miR-527 hsa-miR-3672 hsa-miR-520b-3p hsa-miR-6715b-5p hsa-miR-7154-3p hsa-miR-452-5p hsa-miR-6853-3p hsa-miR-506-3p hsa-miR-652-3p hsa-miR-6811-5p hsa-miR-181b-5p hsa-miR-6847-3p hsa-miR-216a-3p hsa-miR-6511b-3p hsa-miR-3178 hsa-miR-504-3p hsa-miR-3928-5p hsa-miR-302a-3p hsa-miR-6890-3p hsa-miR-499b-3p hsa-miR-4483 hsa-miR-100-5p hsa-miR-4728-5p hsa-miR-3123
hsa-miR-10b-5p hsa-miR-4665-5p hsa-miR-5693 hsa-miR-2682-5p hsa-miR-6858-3p hsa-miR-214-5p hsa-miR-769-5p hsa-miR-423-5p hsa-miR-29a-5p hsa-miR-30c-5p hsa-miR-4753-5p hsa-miR-4281 hsa-miR-6787-3p hsa-miR-6849-3p hsa-miR-1250-3p hsa-miR-431-5p hsa-miR-16-5p hsa-miR-7851-3p hsa-miR-181a-5p hsa-miR-146a-3p hsa-miR-125b-5p hsa-miR-578 hsa-miR-518e-5p hsa-miR-6842-5p hsa-miR-595
hsa-miR-16-2-3p hsa-miR-607 hsa-miR-205-3p hsa-miR-3190-3p hsa-miR-4429 hsa-miR-6889-3p hsa-miR-302b-3p hsa-miR-1295b-5p hsa-miR-135b-5p hsa-miR-1251-5p hsa-miR-7703 hsa-miR-29c-3p hsa-miR-4786-5p hsa-miR-6884-5p hsa-miR-4305 hsa-miR-1290 hsa-miR-34c-3p hsa-miR-3925-5p hsa-miR-6879-3p hsa-miR-1253 hsa-let-7c-5p hsa-miR-6736-5p hsa-miR-6807-3p hsa-miR-219a-1-3p hsa-miR-186-5p
hsa-miR-19b-2-5p hsa-miR-339-5p hsa-miR-6883-5p hsa-miR-7161-3p hsa-miR-373-5p hsa-miR-217-5p hsa-miR-8064 hsa-miR-3148 hsa-miR-5702 hsa-miR-512-3p hsa-miR-7843-5p hsa-miR-6727-3p hsa-miR-200a-3p hsa-miR-4721 hsa-miR-548c-3p hsa-miR-320c hsa-miR-600 hsa-miR-3606-3p hsa-miR-619-5p hsa-miR-507 hsa-let-7a-3p hsa-miR-208b-5p hsa-miR-6888-5p hsa-miR-323a-5p hsa-miR-199a-5p
hsa-miR-3064-5p hsa-miR-208a-5p hsa-miR-3978 hsa-miR-3130-5p hsa-miR-3689a-3p hsa-miR-2117 hsa-miR-346 hsa-miR-4722-3p hsa-miR-218-1-3p hsa-miR-1910-3p hsa-miR-1183 hsa-miR-4757-5p hsa-miR-4667-3p hsa-miR-410-3p hsa-miR-555 hsa-miR-3689b-3p hsa-miR-4663 hsa-miR-508-5p hsa-miR-648 hsa-miR-6857-3p hsa-miR-6131 hsa-miR-5010-5p hsa-miR-23b-3p hsa-miR-7154-5p hsa-miR-3130-3p
hsa-miR-522-5p hsa-miR-141-5p hsa-miR-766-5p hsa-miR-9-5p hsa-miR-3133 hsa-miR-4692 hsa-miR-300 hsa-miR-3118 hsa-miR-182-5p hsa-miR-6848-3p hsa-miR-922 hsa-miR-19a-3p hsa-miR-1238-3p hsa-miR-452-3p hsa-miR-4724-5p hsa-miR-3168 hsa-miR-6808-5p hsa-miR-515-5p hsa-miR-6871-5p hsa-miR-141-3p hsa-miR-2276-5p hsa-miR-6514-3p hsa-miR-575 hsa-miR-499a-5p hsa-let-7e-5p
hsa-miR-98-3p hsa-miR-148b-3p hsa-miR-30a-5p hsa-miR-30d-5p hsa-miR-324-3p hsa-miR-6829-5p hsa-miR-3928-3p hsa-miR-8485 hsa-miR-2110 hsa-miR-665 hsa-miR-520c-3p hsa-miR-4662a-5p hsa-miR-215-3p hsa-miR-523-5p hsa-miR-3619-5p hsa-miR-301a-5p hsa-miR-101-3p hsa-miR-6753-5p hsa-miR-301a-3p hsa-miR-367-3p hsa-miR-302c-5p hsa-miR-664a-5p hsa-miR-660-3p hsa-miR-215-5p hsa-miR-6817-3p
hsa-miR-4482-5p hsa-miR-3689b-5p hsa-miR-155-3p hsa-miR-7854-3p hsa-miR-509-3-5p hsa-miR-7-1-3p hsa-miR-199b-5p hsa-miR-4789-5p hsa-miR-4771 hsa-miR-122-5p hsa-miR-6756-5p hsa-miR-26b-5p hsa-miR-6856-5p hsa-miR-6794-5p hsa-miR-5087 hsa-miR-5580-3p hsa-miR-6873-3p hsa-miR-6847-5p hsa-miR-22-3p hsa-miR-513c-3p hsa-miR-3652 hsa-miR-3194-3p hsa-miR-376c-3p hsa-miR-19b-1-5p hsa-miR-6799-5p
hsa-miR-193b-3p hsa-miR-4436a hsa-miR-5190 hsa-miR-6809-5p hsa-miR-129-1-3p hsa-miR-8075 hsa-miR-219b-3p hsa-miR-1237-3p hsa-miR-520d-3p hsa-miR-424-5p hsa-miR-34b-3p hsa-miR-4795-3p hsa-miR-8076 hsa-miR-7110-5p hsa-miR-34b-5p hsa-miR-4691-5p hsa-miR-6887-5p hsa-miR-548x-5p hsa-miR-494-3p hsa-miR-330-5p hsa-miR-6784-3p hsa-miR-1273h-5p hsa-miR-548ah-3p hsa-miR-382-3p hsa-miR-532-3p
hsa-miR-6511a-3p hsa-miR-1262 hsa-miR-4272 hsa-miR-610 hsa-miR-186-3p hsa-miR-4436b-5p hsa-miR-520a-5p hsa-miR-20b-5p hsa-miR-3650 hsa-miR-513a-5p hsa-miR-3920 hsa-miR-767-5p hsa-miR-3689d hsa-miR-3127-5p hsa-miR-3135b hsa-miR-4645-5p hsa-miR-4712-3p hsa-miR-642b-3p hsa-miR-4499 hsa-miR-4435 hsa-miR-1281 hsa-miR-6779-5p hsa-miR-1293 hsa-miR-216a-5p

microRNA set: positive regulation of autophagy (GO:0010508)
